Organism: Homo sapiens
Source: DGIdb

Targets (7):
- CYP1B1 (cytochrome P450 family 1 subfamily B member 1): NCI
- TG (thyroglobulin): NCI
- CYP19A1 (cytochrome P450 family 19 subfamily A member 1): inhibitor; ChEMBL, GuideToPharmacology, NCI, TEND, TTD, TdgClinicalTrial
- TFF3 (trefoil factor 3): CIViC
- GNRH1 (gonadotropin releasing hormone 1): NCI
- GGT1 (gamma-glutamyltransferase 1): NCI
- CYP11A1 (cytochrome P450 family 11 subfamily A member 1): inhibitor; ChEMBL, TTD

Compound: AMINOGLUTETHIMIDE
